# TOURETTE SYNDROME

Organism: Homo sapiens
Source: Enrichr library GWAS Catalog 2025
Set type: genes mapped to variants associated with a trait
Resource: https://www.ebi.ac.uk/gwas

Genes (100):
- TANK (TRAF family member associated NFKB activator)
- ERC2 (ELKS/RAB6-interacting/CAST family member 2)
- THSD7A (thrombospondin type 1 domain containing 7A)
- NARS2 (asparaginyl-tRNA synthetase 2, mitochondrial)
- THRSP (thyroid hormone responsive)
- DPP4 (dipeptidyl peptidase 4)
- WHAMM (WASP homolog associated with actin, golgi membranes and microtubules)
- XYLT1 (xylosyltransferase 1)
- FPR3 (formyl peptide receptor 3)
- BAZ2B (bromodomain adjacent to zinc finger domain 2B)
- TENM4 (teneurin transmembrane protein 4)
- INTS4 (integrator complex subunit 4)
- AP3B2 (adaptor related protein complex 3 subunit beta 2)
- ORM1 (orosomucoid 1)
- FPR2 (formyl peptide receptor 2)
- PTPRU (protein tyrosine phosphatase receptor type U)
- PICALM (phosphatidylinositol binding clathrin assembly protein)
- CLNS1A (chloride nucleotide-sensitive channel 1A)
- PLA2R1 (phospholipase A2 receptor 1)
- TSPYL5 (TSPY like 5)
- GOLGA6L10 (golgin A6 family like 10)
- LY75 (lymphocyte antigen 75)
- ZFYVE28 (zinc finger FYVE-type containing 28)
- OPRD1 (opioid receptor delta 1)
- FPR1 (formyl peptide receptor 1)
- RPS17 (ribosomal protein S17)
- GDPD4 (glycerophosphodiester phosphodiesterase domain containing 4)
- ALG8 (ALG8 alpha-1,3-glucosyltransferase)
- ZNF616 (zinc finger protein 616)
- LY75-CD302 (LY75-CD302 readthrough)
- CD302 (CD302 molecule)
- NPTN (neuroplastin)
- VPS37B (VPS37B subunit of ESCRT-I)
- ITGB6 (integrin subunit beta 6)
- OTUD1 (OTU deubiquitinase 1)
- SRSF4 (serine and arginine rich splicing factor 4)
- ZNF613 (zinc finger protein 613)
- KIF12 (kinesin family member 12)
- KMT5A (lysine methyltransferase 5A)
- TANC1 (tetratricopeptide repeat, ankyrin repeat and coiled-coil containing 1)
- RNF4 (ring finger protein 4)
- MEX3B (mex-3 RNA binding family member B)
- ZNF615 (zinc finger protein 615)
- ZNF432 (zinc finger protein 432)
- RBMS1 (RNA binding motif single stranded interacting protein 1)
- HIP1R (huntingtin interacting protein 1 related)
- SLC4A10 (solute carrier family 4 member 10)
- HOMER2 (homer scaffold protein 2)
- MECR (mitochondrial trans-2-enoyl-CoA reductase)
- MYO7A (myosin VIIA)
- CD276 (CD276 molecule)
- FSD2 (fibronectin type III and SPRY domain containing 2)
- TCP11L2 (t-complex 11 like 2)
- RSF1 (remodeling and spacing factor 1)
- RILPL2 (Rab interacting lysosomal protein like 2)
- ZNF350 (zinc finger protein 350)
- POLR3B (RNA polymerase III subunit B)
- MTRFR (mitochondrial translation release factor in rescue)
- MPHOSPH9 (M-phase phosphoprotein 9)
- ZNF649 (zinc finger protein 649)
- LMO3 (LIM domain only 3)
- KCTD14 (potassium channel tetramerization domain containing 14)
- ZNF577 (zinc finger protein 577)
- ZNF841 (zinc finger protein 841)
- MUC16 (mucin 16, cell surface associated)
- USP35 (ubiquitin specific peptidase 35)
- ARL6IP4 (ARF like GTPase 6 interacting protein 4)
- MARCHF7 (membrane associated ring-CH-type finger 7)
- PITPNM2 (phosphatidylinositol transfer protein membrane associated 2)
- PAK1 (p21 (RAC1) activated kinase 1)
- OGFOD2 (2-oxoglutarate and iron dependent oxygenase domain containing 2)
- GAB2 (GRB2 associated binding protein 2)
- AQP11 (aquaporin 11)
- INSYN1 (inhibitory synaptic factor 1)
- ABCB9 (ATP binding cassette subfamily B member 9)
- SGPP2 (sphingosine-1-phosphate phosphatase 2)
- GOLGA6L9 (golgin A6 family like 9)
- SBNO1 (strawberry notch homolog 1)
- TMEM200B (transmembrane protein 200B)
- CDK2AP1 (cyclin dependent kinase 2 associated protein 1)
- TMEM106B (transmembrane protein 106B)
- CPEB1 (cytoplasmic polyadenylation element binding protein 1)
- PHEX (phosphate regulating endopeptidase X-linked)
- EPB41 (erythrocyte membrane protein band 4.1)
- KCTD21 (potassium channel tetramerization domain containing 21)
- REC114 (REC114 meiotic recombination protein)
- FLT3 (fms related receptor tyrosine kinase 3)
- PSMD14 (proteasome 26S subunit, non-ATPase 14)
- SAXO2 (stabilizer of axonemal microtubules 2)
- AAMDC (adipogenesis associated Mth938 domain containing)
- COL27A1 (collagen type XXVII alpha 1 chain)
- NDUFC2-KCTD14 (NDUFC2-KCTD14 readthrough)
- TBR1 (T-box brain transcription factor 1)
- CCDC62 (coiled-coil domain containing 62)
- TSHR (thyroid stimulating hormone receptor)
- ZNF614 (zinc finger protein 614)
- CSMD3 (CUB and Sushi multiple domains 3)
- WDSUB1 (WD repeat, sterile alpha motif and U-box domain containing 1)
- TENM2 (teneurin transmembrane protein 2)
- NDUFC2 (NADH:ubiquinone oxidoreductase subunit C2)
